GO term: apoptotic process involved in development
Species: Caenorhabditis elegans
Database: Gene Ontology annotations
Description: Any apoptotic process that is involved in anatomical structure development.
Identifier: GO:1902742
Synonyms: apoptotic cell death involved in anatomical structure development; apoptotic cell death involved in development of an anatomical structure; apoptotic process involved in anatomical structure development; apoptotic process involved in development of an anatomical structure; apoptotic programmed cell death involved in anatomical structure development; apoptotic programmed cell death involved in development of an anatomical structure
Parent terms: is a apoptotic process; part of anatomical structure development
Aspect: biological process
Evidence codes: IBA biological aspect of ancestor; IGI genetic interaction; IMP mutant phenotype

Genes annotated directly (11):
- ced-1 (Cell death abnormality protein 1): involved in, IGI with ced-8 PMID:24225442; IMP PMID:24225442
- ced-12 (Cell death abnormality protein 12): involved in, IGI with ced-8 PMID:24225442; IMP PMID:24225442
- ced-2 (Cell death abnormality protein 2;SH3 domain-containing protein): involved in, IGI with ced-8 PMID:24225442; IMP PMID:24225442
- ced-3 (Cell death protein 3 subunit p17): involved in, IMP (happens during embryo development) PMID:22801495
- ced-4 (Cell death protein 4): involved in, IMP (happens during embryo development) PMID:22801495
- ced-6 (Cell death protein 6): involved in, IGI with ced-8 PMID:24225442; IMP PMID:24225442
- ced-7 (ABC transporter ced-7;ABC transporter domain-containing protein): involved in, IGI with ced-8 PMID:24225442; IMP PMID:24225442
- ced-8 (Cell death abnormality protein 8): involved in, IGI with ttr-52 PMID:24225442; IGI with ced-5 PMID:24225442; IGI with ced-6 PMID:24225442; IGI with ced-7 PMID:24225442; 5 more
- ced-9 (Apoptosis regulator ced-9): involved in, IMP (happens during embryo development) PMID:22801495
- egl-1 (Programmed cell death activator egl-1): involved in, IMP (happens during neuron development; results in development of M4 neuron; happens during neuron development; results in development of I1 neuron) PMID:20713707; IMP (happens during embryo development) PMID:22801495
- ttr-52 (Transthyretin-like protein 52): involved in, IGI with ced-8 PMID:24225442; IMP PMID:24225442
